# U4atac snRNA binding

Organism: Sus scrofa
Source: Gene Ontology annotations
Aspect: molecular function
Evidence codes: IEA electronic annotation

Binding to a U4atac small nuclear RNA (U4atac snRNA).

Genes annotated directly (2):
- PRPF31 (pre-mRNA processing factor 31): enables, IEA
- GEMIN5 (gem nuclear organelle associated protein 5): enables, IEA

Complexes and other annotated entities (1):
- snRNA (ENSSSCG00005000393.1): enables, IEA

Identifier: GO:0030622
Parent terms: is a snRNA binding
